Organism: Homo sapiens
Source: Harmonizome dataset Pathway Commons Protein-Protein Interactions
Set type: interacting protein
Association: protein-protein associations from low-throughput or high-throughput protein-protein interaction data
Measurement: association by data aggregation

Genes (38):
GNG7, GNAI3, PRKAR2A, PRKACA, PRKAR1B, GNG2, GNB3, GNAI2, GNAI1, RAPGEF4, GNAL, ADCY1, HCN3, PRKCE, GNAS, IQGAP1, GNG5, GNG3, HCN1, PRKAR1A, AKAP5, ADCY5, EDN1, PRKACB, GNG10,
UBC, GNG8, GNG12, PRKAR2B, PRKACG, PRKX, GNAZ, RAPGEF3, EDNRA, HCN4, GNAO1, HCN2, GNG4

Set: ADCY2
adenylate cyclase 2 (brain). This gene encodes a member of the family of adenylate cyclases, which are membrane-associated enzymes that catalyze the formation of the secondary messenger cyclic adenosine monophosphate (cAMP). This enzyme is insensitive to Ca(2+)/calmodulin, and is stimulated by the G protein beta and gamma subunit complex. [provided by RefSeq, Jul 2008] (NCBI Entrez Gene Database, 108)
Link: http://www.ncbi.nlm.nih.gov/gene/108
